GO term: peptidyl-proline modification
Species: Candida tropicalis MYA-3404
Database: Gene Ontology annotations
Description: The modification of peptidyl-proline.
Identifier: GO:0018208
Parent terms: is a protein modification process
Aspect: biological process
Evidence codes: IEA electronic annotation

Genes annotated directly (1):
- CTRG_04346 (peptidylprolyl isomerase): acts upstream of or within, IEA
